TUSC3 (Homo sapiens): relations recorded in MSigDB transcription factor motif sets

TUSC3 has its expression controlled by ELF2; ETS2; ETV7; GABPA; GABPB2; KAT2B; MAF; MIF; RFX1; VDR.